# adult ventral nerve cord

Organism: Drosophila melanogaster
Source: FlyBase phenotype annotations (phenotypic class, or the anatomical structure affected)

The region of the adult central nervous system posterior to the brain, containing all of the thoracic and abdominal neuromeres (Court et al., 2020). It exists as a single consolidated ganglion located in the ventral part of the thorax (Court et al., 2020). It is connected to the brain by descending and ascending neurons that pass through the neck connective (Court et al., 2020).

Genes whose perturbation gives this phenotype (11):
- vacu (vacuous): vacu<ND12> PMID:12136022
- dare (defective in the avoidance of repellents): dare<34> PMID:10498693; dare<5> PMID:10498693; dare<4> PMID:10498693
- Svip (small VCP interacting protein): Svip<KO> PMID:33479240
- Pink1 (PTEN-induced putative kinase 1): Pink1<B9> PMID:25340511
- mt:ATPase6 (mitochondrial ATPase subunit 6): mt:ATPase6<1> PMID:16421301
- PRL-1 (PRL-1 phosphatase): PRL-1<4> PMID:31048465
- sesB (stress-sensitive B): sesB<1> PMID:16421301
- ari-1 (ariadne 1): ari-1<5777> PMID:10880484
- Dfd (Deformed): Dfd<3> (heat sensitive) PMID:8150208; Dfd<13> PMID:8150208
- Atpalpha (Na pump alpha subunit): Atpα<DTS1> PMID:12598616; Atpα<DTS2> PMID:12598616
- unc-4 (unc-4): unc-4<null> (somatic clone) PMID:32216875

Identifier: FBbt:00004052
Synonyms: adult ThGng; adult ventral nervous system; adult VNC; adult VNS; TAC; TAG
Parent terms: is a ventral nerve cord; is a ganglion; is a ventral ectoderm derivative; part of adult central nervous system
